Pathway Commons Protein-Protein Interactions
Organism: Homo sapiens
Source: Harmonizome
Protein-protein interactions from low-throughput or high-throughput studies aggregated by Pathway Commons from the following databases: Reactome, NCI Pathways, PhosphoSite, HumanCyc, HPRD, PANTHER, DIP, BioGRID, IntAct, BIND, Transfac, MiRTarBase, Drugbank, Recon X, Comparative Toxicogenomics Database, and KEGG

ACY3: GORASP2, HNF4A, MAP3K8, NEDD4L, RARG, RRAS
  aminoacylase 3.  (NCBI Entrez Gene Database, 91703)
CD300LD: TFF1
  CD300 molecule-like family member d.  (NCBI Entrez Gene Database, 100131439)
LACE1: NEDD8
  lactation elevated 1. This gene encodes a protein with possible ATPase function. The protein contains a P-loop motif and a five-domain structure that is conserved in fly, yeast, and bacteria. Two conserved estrogen receptor binding sites are located within 2.5 kb of this gene. [provided by RefSeq, Jul 2008] (NCBI Entrez Gene Database, 246269)
SBK1: FCHSD1, PACSIN2, PACSIN3, TRIP10
  SH3 domain binding kinase 1.  (NCBI Entrez Gene Database, 388228)
DNAAF1: NRF1, UBC
  dynein, axonemal, assembly factor 1. The protein encoded by this gene is cilium-specific and is required for the stability of the ciliary architecture. It is involved in the regulation of microtubule-based cilia and actin-based brush border microvilli. Mutations in this gene are associated with primary ciliary dyskinesia-13.[provided by RefSeq, May 2010] (NCBI Entrez Gene Database, 123872)
STK17B: APP, CHP1, MAX, RPS24, TAF1, UBC
  serine/threonine kinase 17b.  (NCBI Entrez Gene Database, 9262)
LTB4R2: AKT1, GRK6, HNF4A, RANBP9
  leukotriene B4 receptor 2.  (NCBI Entrez Gene Database, 56413)
ASCL3: APP, MYOD1, TCF3, TCF4
  achaete-scute family bHLH transcription factor 3. Basic helix-loop-helix transcription factors, such as ASCL3, are essential for the determination of cell fate and the development and differentiation of numerous tissues (Jonsson et al., 2004 [PubMed 15475265]).[supplied by OMIM, Mar 2008] (NCBI Entrez Gene Database, 56676)
SOBP: CELF3, CTBP1, SUMO1, SUMO2
  sine oculis binding protein homolog (Drosophila). The protein encoded by this gene is a nuclear zinc finger protein that is involved in development of the cochlea. Defects in this gene have also been linked to intellectual disability. [provided by RefSeq, Mar 2011] (NCBI Entrez Gene Database, 55084)
ZNF211: NDEL1
  zinc finger protein 211. This gene encodes a protein containing a Kruppel-associated box domain and multiple zinc finger domains. This protein may play a role in developmental processes. Alternative splicing results in multiple transcript variants. [provided by RefSeq, Mar 2014] (NCBI Entrez Gene Database, 10520)
LTB4R: GNA15, GNAI2, GRK6, YWHAG
  leukotriene B4 receptor.  (NCBI Entrez Gene Database, 1241)
CD300LB: APP
  CD300 molecule-like family member b. CD300LB is a nonclassical activating receptor of the immunoglobulin (Ig) superfamily expressed on myeloid cells (Martinez-Barriocanal and Sayos, 2006 [PubMed 16920917]).[supplied by OMIM, Mar 2008] (NCBI Entrez Gene Database, 124599)
ASB16-AS1: SHBG
  ASB16 antisense RNA 1.  (NCBI Entrez Gene Database, 339201)
CNTN3: APLP1, APP
  contactin 3 (plasmacytoma associated).  (NCBI Entrez Gene Database, 5067)
MYBPHL: ZDHHC17
  myosin binding protein H-like. This gene encodes a protein with two immunoglobulin superfamily domains and a fibronectin 3 domain. Alternative splicing results in multiple transcript variants. [provided by RefSeq, May 2012] (NCBI Entrez Gene Database, 343263)
KLF9: ELAVL1, PGR, SIN3A, SP1, UBC
  Kruppel-like factor 9. The protein encoded by this gene is a transcription factor that binds to GC box elements located in the promoter. Binding of the encoded protein to a single GC box inhibits mRNA expression while binding to tandemly repeated GC box elements activates transcription. [provided by RefSeq, Jul 2008] (NCBI Entrez Gene Database, 687)
TTC38: HNF4A, PFDN1, TK1, UBC
  tetratricopeptide repeat domain 38.  (NCBI Entrez Gene Database, 55020)
TAGLN3: PMM2, UBC
  transgelin 3.  (NCBI Entrez Gene Database, 29114)
KBTBD2: CUL3, NRF1, UBC, UBXN7
  kelch repeat and BTB (POZ) domain containing 2.  (NCBI Entrez Gene Database, 25948)
PIH1D2: MVP, RALA
  PIH1 domain containing 2.  (NCBI Entrez Gene Database, 120379)
DIRAS1: APP, UBC
  DIRAS family, GTP-binding RAS-like 1. DIRAS1 belongs to a distinct branch of the functionally diverse Ras (see HRAS; MIM 190020) superfamily of monomeric GTPases.[supplied by OMIM, Apr 2004] (NCBI Entrez Gene Database, 148252)
TOX: ZDHHC17
  thymocyte selection-associated high mobility group box. The protein encoded by this gene contains a HMG box DNA binding domain. HMG boxes are found in many eukaryotic proteins involved in chromatin assembly, transcription and replication. This protein may function to regulate T-cell development.[provided by RefSeq, Apr 2009] (NCBI Entrez Gene Database, 9760)
SH3BP5L: NINL, PLEKHA5, UBC, YWHAB, YWHAG, YWHAZ
  SH3-binding domain protein 5-like.  (NCBI Entrez Gene Database, 80851)
TESPA1: GRB2, PLCG1, UBC
  thymocyte expressed, positive selection associated 1.  (NCBI Entrez Gene Database, 9840)
CD302: AMBRA1, BCL2L11, HNF1A, SLC25A10
  CD302 molecule. CD302 is a C-type lectin receptor involved in cell adhesion and migration, as well as endocytosis and phagocytosis (Kato et al., 2007 [PubMed 17947679]).[supplied by OMIM, Aug 2008] (NCBI Entrez Gene Database, 9936)
AMIGO1: AMIGO2, AMIGO3
  adhesion molecule with Ig-like domain 1.  (NCBI Entrez Gene Database, 57463)
PLCL1: UBC
  phospholipase C-like 1.  (NCBI Entrez Gene Database, 5334)
BARX1: CYP17A1, HOXD9, MAPK6, RPS6KA3, UBC
  BARX homeobox 1. This gene encodes a member of the Bar subclass of homeobox transcription factors. Studies of the mouse and chick homolog suggest the encoded protein may play a role in developing teeth and craniofacial mesenchyme of neural crest origin. The protein may also be associated with differentiation of stomach epithelia. [provided by RefSeq, Jul 2008] (NCBI Entrez Gene Database, 56033)
SAMD3: FANCG, KDM1A, PRMT1
  sterile alpha motif domain containing 3.  (NCBI Entrez Gene Database, 154075)
NCR1: CD247, CD59, FCER1G, PHF1
  natural cytotoxicity triggering receptor 1.  (NCBI Entrez Gene Database, 9437)
